myeloid dendritic cell
Homo sapiens, Harmonizome dataset TISSUES Curated Tissue Protein Expression Evidence Scores

The most common division of dendritic cells is myeloid versus plasmacytoid. The myeloid dendritic cells are developed from myeloid precursors and are most similar to monocytes. They are made up of at least two subsets: 1. the more common mDC-1, which is a major stimulator of T cells and 2. the extremely rare mDC-2, which may have a function in fighting wound infection. They secrete IL-12. (BRENDA Tissue and Enzyme Source Ontology, BTO_0004721)

Set type: tissue
Association: protein-tissue associations by integrating evidence from manual literature curation
Measurement: association by literature curation

Genes (11):
- DUSP22 (dual specificity phosphatase 22)
- ITPR1 (inositol 1,4,5-trisphosphate receptor type 1)
- MBTPS1 (membrane bound transcription factor peptidase, site 1)
- PLA2G7 (phospholipase A2 group VII)
- LTF (lactotransferrin)
- RB1CC1 (RB1 inducible coiled-coil 1)
- SPINK8 (serine peptidase inhibitor Kazal type 8 (putative))
- ICMT (isoprenylcysteine carboxyl methyltransferase)
- PDPK1 (3-phosphoinositide dependent protein kinase 1)
- CCNA1 (cyclin A1)
- TBX6 (T-box transcription factor 6)
